microRNA set: atrioventricular valve development
Species: Mus musculus
Database: miEAA, miRPathDB GO Biological process mature

microRNAs (6):
- mmu-miR-201-5p
- mmu-miR-148b-3p
- mmu-miR-1960
- mmu-miR-152-3p
- mmu-miR-125b-2-3p
- mmu-miR-148a-3p
